Organism: Homo sapiens
Source: miEAA, NPInter mature

microRNAs (2):
hsa-miR-181b-3p hsa-miR-503-3p

microRNA set: MRPS23
